Disease: developmental and epileptic encephalopathy 28
Species: Rattus norvegicus
Database: Alliance of Genome Resources disease annotations
Description: A developmental and epileptic encephalopathy characterized by onset in the first months of life of refractory seizures, severe axial hypotonia, and profoundly impaired psychomotor development that has material basis in homozygous or compound heterozygous mutation in the WWOX gene on chromosome 16q23.
Identifier: DOID:0080452
Synonyms: DEE28; early infantile epileptic encephalopathy 28; EIEE28
Parent terms: is a early infantile epileptic encephalopathy; is a autosomal recessive disease; is a developmental and epileptic encephalopathy
Evidence codes: IEA electronic annotation

Associated genes (1):
- Wwox (WW domain-containing oxidoreductase): implicated via orthology, IEA based on WWOX (Hsa)
